Organism: Homo sapiens
Source: Enrichr library Virus-Host PPI P-HIPSTer 2020
Set type: human proteins that interact, or are predicted to interact, with a virus or viral protein
Resource: http://phipster.org/

Genes (35):
APP ATM BAG3 BRCA1 CD55 CD8A CDK2 CSNK2A1 DNAL4 DYNLL1 DYNLL2 ELAVL1 EP300 FLNA FN1 GRB2 GSK3B ICAM1 LILRB1 NPM1 SFN SIRT1 SRC STAT1 STAT3
SUMO2 TRIB3 UBC VCAM1 YWHAB YWHAE YWHAG YWHAH YWHAQ YWHAZ

Gene list: Saffold virus protein 2B*
